Set: NCI-H2405
Species: Homo sapiens
Database: Harmonizome dataset COSMIC Cell Line Gene CNV Profiles
Description: disease: adenocarcinoma; non-small cell lung cancer (lung primary) (Cell Line Ontology, CLO_0008075)
Set type: cell line
Association: gene-cell line associations by copy number variation of gene across cell lines
Measurement: copy number variation by microarray

Low copy number (22):
- FSD1L (fibronectin type III and SPRY domain containing 1 like)
- SLC44A1 (solute carrier family 44 member 1)
- TMEM38B (transmembrane protein 38B)
- TAL2 (TAL bHLH transcription factor 2)
- FKTN (fukutin)
- VGLL3 (vestigial like family member 3)
- CADM2-AS2 (CADM2 antisense RNA 2)
- MIR5688 (microRNA 5688)
- ZNF492 (zinc finger protein 492)
- ZNF99 (zinc finger protein 99)
- SKA1 (spindle and kinetochore associated complex subunit 1)
- ZNF728 (zinc finger protein 728)
- ZNF730 (zinc finger protein 730)
- CADM2 (cell adhesion molecule 2)
- MAPK4 (mitogen-activated protein kinase 4)
- MRO (maestro)
- ME2 (malic enzyme 2)
- MEX3C (mex-3 RNA binding family member C)
- ELAC1 (elaC ribonuclease Z 1)
- MAP2K4 (mitogen-activated protein kinase kinase 4)
- SMAD4 (SMAD family member 4)
- BTNL3 (butyrophilin like 3)
